Gene set: Human rhinovirus A44 2A (P2-A)
Species: Homo sapiens
Database: Enrichr library Virus-Host PPI P-HIPSTer 2020
Set type: human proteins that interact, or are predicted to interact, with a virus or viral protein
Resource: http://phipster.org/

Genes (12):
- ARHGEF4 (Rho guanine nucleotide exchange factor 4)
- GRB2 (growth factor receptor bound protein 2)
- SFN (stratifin)
- SRC (SRC proto-oncogene, non-receptor tyrosine kinase)
- STAT1 (signal transducer and activator of transcription 1)
- STAT3 (signal transducer and activator of transcription 3)
- YWHAB (tyrosine 3-monooxygenase/tryptophan 5-monooxygenase activation protein beta)
- YWHAE (tyrosine 3-monooxygenase/tryptophan 5-monooxygenase activation protein epsilon)
- YWHAG (tyrosine 3-monooxygenase/tryptophan 5-monooxygenase activation protein gamma)
- YWHAH (tyrosine 3-monooxygenase/tryptophan 5-monooxygenase activation protein eta)
- YWHAQ (tyrosine 3-monooxygenase/tryptophan 5-monooxygenase activation protein theta)
- YWHAZ (tyrosine 3-monooxygenase/tryptophan 5-monooxygenase activation protein zeta)
